# Limb-Mammary Syndrome

Organism: Homo sapiens
Source: Rat Genome Database disease ontology annotations
Evidence codes: EXP inferred from experiment; IAGP association of genotype and phenotype

Genes annotated directly (1):
- TP63 (tumor protein p63): EXP from CTD PMID:11462173; IAGP from ClinVar; IAGP from OMIM; 6 more

Identifier: DOID:9002385
Synonyms: LMS; mammary hypoplasia, ectrodactyly, and other hand-foot anomalies
Parent terms: is a syndrome; is a Congenital Limb Deformities
